# actin filament debranching

Organism: Canis lupus familiaris
Source: Gene Ontology annotations
Aspect: biological process
Evidence codes: IBA biological aspect of ancestor; IEA electronic annotation

An actin filament severing process that results in the removal of actin filament branches specifically at the branch points.

Genes annotated directly (2):
- GMFB (glia maturation factor beta): involved in, IEA; IBA
- GMFG (glia maturation factor gamma): involved in, IEA

Identifier: GO:0071846
Parent terms: is a actin filament severing
